negative regulation of protein localization to kinetochore
Candidozyma auris, Gene Ontology annotations

Any process that stops, prevents or reduces the frequency, rate or extent of protein localization to kinetochore.

Identifier: GO:1905341
Synonyms: down regulation of protein localisation to kinetochore; down regulation of protein localization to kinetochore; down-regulation of protein localisation to kinetochore; down-regulation of protein localization to kinetochore; downregulation of protein localisation to kinetochore; downregulation of protein localization to kinetochore
Parent terms: is a negative regulation of protein localization; is a regulation of protein localization to kinetochore
Regulates: negatively regulates protein localization to kinetochore
Aspect: biological process
Evidence codes: IEA electronic annotation

Genes annotated directly (1):
- B9J08_000733: acts upstream of or within, IEA
